# AKR1B1

Organism: Homo sapiens
Source: miEAA, NPInter mature

microRNAs (15):
- hsa-miR-1197
- hsa-miR-1226-3p
- hsa-miR-140-3p
- hsa-miR-144-3p
- hsa-miR-15a-3p
- hsa-miR-15b-3p
- hsa-miR-1972
- hsa-miR-31-3p
- hsa-miR-3148
- hsa-miR-3175
- hsa-miR-3191-3p
- hsa-miR-342-3p
- hsa-miR-450b-3p
- hsa-miR-497-3p
- hsa-miR-624-3p
